MEIS3 (Meis homeobox 3)
Homo sapiens, ChEA3 tissue library, fibroblast

Content: genes co-expressed with the factor in samples of this tissue

Co-expressed genes (300):
UBXN6, ADGRA2, MIB2, MRC2, NUCB1, DNAJB2, ARHGEF25, TLE5, FKBP8, MLLT1, PPP1R9B, DAPK3, CNOT12, BTBD2, SLC38A10, SRC, TBKBP1, COL16A1, SBNO2, AP2A1, CSNK1G2, ZNF358, SYDE1, ARFGAP1, DMPK,
EMILIN1, GRINA, PPP6R2, RAB11FIP3, ZNF865, TMEM259, EVI5L, PKN1, LAMB2, GPSM1, USF2, CTIF, STK11, PLXNB2, CTDSP1, MAN2B1, LZTS2, TMEM240, MEGF8, FKBP10, OSBPL5, PPP1R12C, TNRC18, HDAC5, CNTNAP1,
PTK7, CDC42EP5, SDF4, CHPF2, RARA, TAOK2, PIP5K1C, WDTC1, CERCAM, TSC22D4, RING1, KIFC2, ABCA2, ZBTB47, CD81, GIPC1, SCAF1, TTC7A, SLC66A2, SLC39A7, POFUT2, CENPB, CYTH3, ARAP1, ZC3H7B,
MINK1, GNB2, OGFR, ORMDL3, PLXND1, MYO1C, RUSF1, CTSZ, LEMD2, PFKL, CUEDC1, ZBTB7B, GNA11, SH2B1, TMEM250, EML3, COL1A1, NLGN2, TEAD3, PLEKHM2, SLC4A2, MGAT4B, SH3GLB2, SLC12A4, PKD1,
ARHGEF1, FBXW5, MGRN1, ANXA6, KCTD11, USP20, EVA1B, CD99L2, TTYH3, ITM2C, SERPINH1, ZFTRAF1, CLIP2, IGFBP4, RBCK1, DLG4, PNPLA6, ABL1, THRA, MAP2K2, COL1A2, FAM20C, SLC2A4RG, ST6GALNAC6, ZER1,
JDP2, LRP1, SPEG, GAA, STX5, HDAC7, AP2A2, TFE3, ATXN7L3, AKT1, ZSWIM8, TNS2, SORBS3, NAGLU, LAMP1, CHD3, MLLT6, LDB1, OBSL1, RP11-958N24.1, LRP3, LONP1, ZNF512B, ZBTB22, TNFSF12,
SELENON, LTBP3, PPDPF, MXRA8, TMEM129, PTPA, RXRA, EHBP1L1, REPIN1, SIX5, RRBP1, SCYL1, NCKAP5L, PKD1P1, CDC42EP1, PIK3R2, CHPF, ZBTB4, EXOC7, PTPRM, CDC42BPB, CDIPT, ABR, HOMER3, ABHD17A,
PGAP6, CACTIN, ADD1, COL5A2, WIZ, CEP170B, DAB2IP, CTB-50L17.10, MAPKAPK2, RFNG, CD248, GNAI2, VASN, TRAF7, ZFAND3, CTBP1, NELFB, ANAPC2, CLCN7, BAHCC1, TNFRSF1A, MAPK3, LRP5, PXDC1, COL6A2,
OPLAH, RXRB, CTDSP2, GNAS, ZNF316, FBLN2, CUL7, RAI1, PLXNA1, RABL6, IRF2BP1, CLEC11A, MGAT1, FLNA, INTS1, UBALD1, MAP7D1, BCL9L, ADCY6, SNRNP70, COL5A1, APP, GJD3, KANK2, AC138969.4,
ATP8B2, STIM1, P3H3, TBC1D9B, TRIP6, STRN4, C1RL, ZNF205, AGRN, TESK1, CLSTN1, SEPTIN5, HDLBP, EVC, MAPK11, NOP53, IRX2-DT, P4HB, MARK4, CIC, KIRREL1, PTMS, ZNF787, LMF2, PHF1,
PDGFRB, CMTR1, NSMF, DVL3, SLC16A3, SLC35E2B, TNK2, ARHGAP23, PRX, FHIP2B, H6PD, EHD2, FSCN1, NDST1, MTSS2, GPC1, ULK1, ADAM33, ISY1-RAB43, MOGS, BAX, CCDC106, CTSF, WDR81, CD151,
RIC8A, CIRBP, SCARF2, DAAM2, GHDC, CALCOCO1, CPZ, CYBA, FBRS, ADAMTS10, TNS3, CAVIN1, CLIP3, MARVELD1, UPF1, AEBP1, SPATA20, GSDMD, BCAR1, LY6E, SUPT5H, DCHS1, ATRN, TBC1D17, SSBP4
